Elevated expression in Lymphatic endothelial cells (cell type)
Homo sapiens, Human Protein Atlas

Genes (359):
- ABI3: (cell type enhanced, 25.4 nCPM)
- ABI3BP: (cell type enhanced, 214.3 nCPM)
- ABLIM3: (cell type enhanced, 129.4 nCPM)
- ACKR3: (cell type enhanced, 174.0 nCPM)
- ACKR4 (atypical chemokine receptor 4): (cell type enhanced, 19.5 nCPM)
- ACVRL1: (cell type enhanced, 69.6 nCPM)
- ADAM19: (cell type enhanced, 125.0 nCPM)
- ADAMTS5: (cell type enhanced, 77.4 nCPM)
- ADAMTS6: (cell type enhanced, 110.8 nCPM)
- ADAMTS9: (cell type enhanced, 525.3 nCPM)
- ADCY4: (cell type enhanced, 26.7 nCPM)
- ADGRA2: (cell type enhanced, 46.4 nCPM)
- ADGRF5: (cell type enhanced, 138.3 nCPM)
- AFAP1L1: (cell type enhanced, 230.1 nCPM)
- AKAP12: (cell type enhanced, 1618.9 nCPM)
- ANGPT2: (cell type enhanced, 553.9 nCPM)
- APLNR: (group enriched, 19.5 nCPM)
- APOL3: (cell type enhanced, 56.7 nCPM)
- APOLD1: (cell type enhanced, 254.4 nCPM)
- APP: (cell type enhanced, 1230.6 nCPM)
- ARAP3: (cell type enhanced, 63.4 nCPM)
- ARHGAP29: (cell type enhanced, 589.9 nCPM)
- ARHGAP31: (cell type enhanced, 190.9 nCPM)
- ARHGEF15 (Rho guanine nucleotide exchange factor 15): (group enriched, 23.2 nCPM)
- ARRDC2: (cell type enhanced, 58.0 nCPM)
- ART4: (cell type enhanced, 108.3 nCPM)
- AVPR2: (group enriched, 11.7 nCPM)
- BCL6B: (group enriched, 28.9 nCPM)
- BMP2: (cell type enhanced, 67.7 nCPM)
- C17orf67: (cell type enhanced, 47.5 nCPM)
- C20orf204: (cell type enhanced, 8.6 nCPM)
- C2CD4B (C2 calcium dependent domain containing 4B): (cell type enhanced, 108.9 nCPM)
- C2CD4C: (cell type enhanced, 5.7 nCPM)
- C6orf141: (cell type enhanced, 70.7 nCPM)
- C7: (cell type enhanced, 153.9 nCPM)
- CALCRL: (cell type enhanced, 598.3 nCPM)
- CALHM2: (cell type enhanced, 29.5 nCPM)
- CARD10: (cell type enhanced, 49.4 nCPM)
- CARD6: (cell type enhanced, 44.6 nCPM)
- CASKIN2: (cell type enhanced, 43.3 nCPM)
- CASP12 (caspase 12 (gene/pseudogene)): (cell type enhanced, 21.9 nCPM)
- CATSPERB: (cell type enhanced, 19.9 nCPM)
- CAV1 (caveolin 1): (cell type enhanced, 762.4 nCPM)
- CAVIN1: (cell type enhanced, 341.5 nCPM)
- CCDC102B: (cell type enhanced, 127.3 nCPM)
- CCDC141: (cell type enhanced, 89.7 nCPM)
- CCL21: (cell type enriched, 6468.6 nCPM)
- CCM2L: (group enriched, 56.4 nCPM)
- CD200: (cell type enhanced, 96.8 nCPM)
- CD34: (cell type enhanced, 40.9 nCPM)
- CD36: (cell type enhanced, 1005.7 nCPM)
- CDC42EP5: (cell type enhanced, 5.2 nCPM)
- CDH5: (cell type enhanced, 168.1 nCPM)
- CFI: (cell type enhanced, 12.7 nCPM)
- CHRDL1: (cell type enhanced, 109.5 nCPM)
- CHST15: (cell type enhanced, 201.1 nCPM)
- CHSY3: (cell type enhanced, 184.8 nCPM)
- CLDN5: (group enriched, 1226.8 nCPM)
- CLEC1A: (cell type enhanced, 30.9 nCPM)
- CLEC4M: (cell type enhanced, 5.9 nCPM)
- CLIC2: (cell type enhanced, 110.7 nCPM)
- CNTNAP3B: (cell type enhanced, 162.7 nCPM)
- COLEC12: (cell type enhanced, 383.4 nCPM)
- COX7A1: (cell type enhanced, 151.1 nCPM)
- CPNE8: (cell type enhanced, 304.3 nCPM)
- CRIP2: (cell type enhanced, 336.7 nCPM)
- CTHRC1: (cell type enhanced, 80.3 nCPM)
- CYYR1 (cysteine and tyrosine rich 1): (cell type enhanced, 66.3 nCPM)
- DCDC2C: (cell type enhanced, 36.2 nCPM)
- DCHS1: (cell type enhanced, 25.4 nCPM)
- DEPP1: (cell type enhanced, 181.3 nCPM)
- DIPK2B: (group enriched, 248.1 nCPM)
- DLL4: (cell type enhanced, 55.5 nCPM)
- DNASE1L3: (cell type enhanced, 77.4 nCPM)
- DOC2B: (cell type enhanced, 8.4 nCPM)
- DOCK6: (cell type enhanced, 144.4 nCPM)
- DOCK9: (cell type enhanced, 533.5 nCPM)
- ECSCR: (group enriched, 4.8 nCPM)
- EDNRB: (cell type enhanced, 193.0 nCPM)
- EFCC1: (cell type enhanced, 59.5 nCPM)
- EFEMP1: (cell type enhanced, 568.7 nCPM)
- EFNB2: (cell type enhanced, 192.0 nCPM)
- EGFL7 (EGF like domain multiple 7): (cell type enhanced, 381.1 nCPM)
- EHD2: (cell type enhanced, 99.3 nCPM)
- ELK3: (cell type enhanced, 469.9 nCPM)
- EMCN: (cell type enhanced, 251.1 nCPM)
- ENSG00000267140: (cell type enhanced, 1.1 nCPM)
- ENSG00000288520: (cell type enhanced, 16.6 nCPM)
- EPHB4: (cell type enhanced, 95.7 nCPM)
- ERG: (cell type enhanced, 317.6 nCPM)
- ETS1: (cell type enhanced, 248.7 nCPM)
- EXOC3L1: (cell type enhanced, 27.9 nCPM)
- F2RL3: (group enriched, 48.9 nCPM)
- F8: (group enriched, 212.8 nCPM)
- FABP4: (cell type enhanced, 944.3 nCPM)
- FAM43A: (cell type enhanced, 122.3 nCPM)
- FAT4: (cell type enhanced, 93.3 nCPM)
- FBXL7: (cell type enhanced, 933.3 nCPM)
- FGD5: (cell type enhanced, 130.5 nCPM)
- FGL2: (cell type enhanced, 136.1 nCPM)
- FIGNL2: (cell type enhanced, 10.3 nCPM)
- FLI1: (cell type enhanced, 318.8 nCPM)
- FLRT2: (cell type enhanced, 402.2 nCPM)
- FLT4: (cell type enhanced, 197.0 nCPM)
- FMOD: (cell type enhanced, 64.7 nCPM)
- FOXC2: (cell type enhanced, 81.0 nCPM)
- FOXL1: (cell type enhanced, 4.1 nCPM)
- FSCN1: (cell type enhanced, 118.7 nCPM)
- FXYD6 (FXYD domain containing ion transport regulator 6): (cell type enhanced, 6.3 nCPM)
- FZD10: (cell type enhanced, 20.5 nCPM)
- FZD4: (cell type enhanced, 43.1 nCPM)
- FZD9: (cell type enhanced, 6.1 nCPM)
- GALNT15: (cell type enhanced, 69.7 nCPM)
- GALNT18: (cell type enhanced, 426.3 nCPM)
- GCOM1 (GCOM1, MYZAP-POLR2M combined locus): (cell type enhanced, 6.3 nCPM)
- GDF3: (group enriched, 11.7 nCPM)
- GGT5: (cell type enhanced, 114.0 nCPM)
- GIMAP4: (cell type enhanced, 173.9 nCPM)
- GIMAP5: (cell type enhanced, 4.8 nCPM)
- GIMAP6: (cell type enhanced, 57.4 nCPM)
- GIMAP7: (cell type enhanced, 234.6 nCPM)
- GIMAP8: (group enriched, 112.2 nCPM)
- GJA1: (cell type enhanced, 164.9 nCPM)
- GJA4: (cell type enhanced, 79.4 nCPM)
- GJC2: (group enriched, 58.3 nCPM)
- GJD3: (cell type enhanced, 10.1 nCPM)
- GLT8D2: (cell type enhanced, 40.4 nCPM)
- GNAT3: (cell type enriched, 46.0 nCPM)
- GPIHBP1: (group enriched, 28.5 nCPM)
- GPR146: (cell type enhanced, 74.6 nCPM)
- GRAP: (cell type enhanced, 49.4 nCPM)
- GRAPL: (group enriched, 33.8 nCPM)
- GYPC: (cell type enhanced, 384.7 nCPM)
- HECW2: (cell type enhanced, 262.6 nCPM)
- HHEX: (cell type enhanced, 73.0 nCPM)
- HIC1: (cell type enhanced, 39.5 nCPM)
- HIF3A: (cell type enhanced, 285.0 nCPM)
- HLA-E: (cell type enhanced, 85.2 nCPM)
- HMCN1: (cell type enhanced, 148.6 nCPM)
- HOMER3 (homer scaffold protein 3): (cell type enhanced, 11.2 nCPM)
- HOXD10: (cell type enhanced, 27.7 nCPM)
- HOXD3: (cell type enhanced, 88.0 nCPM)
- HOXD8: (cell type enhanced, 87.5 nCPM)
- HOXD9: (cell type enhanced, 44.1 nCPM)
- HRCT1: (cell type enhanced, 78.6 nCPM)
- HS3ST2: (cell type enhanced, 214.1 nCPM)
- HSPA12B: (cell type enhanced, 37.2 nCPM)
- HYAL1: (cell type enhanced, 46.5 nCPM)
- HYAL2: (group enriched, 403.7 nCPM)
- ICAM2 (intercellular adhesion molecule 2): (cell type enhanced, 101.5 nCPM)
- IGFBP4: (cell type enhanced, 434.3 nCPM)
- IGFBP7: (cell type enhanced, 2966.9 nCPM)
- IL33: (cell type enhanced, 132.1 nCPM)
- IL7: (cell type enhanced, 202.9 nCPM)
- IPO11: (cell type enhanced, 135.0 nCPM)
- ITGA1: (cell type enhanced, 351.0 nCPM)
- ITGA5: (cell type enhanced, 96.9 nCPM)
- ITGA9: (cell type enhanced, 519.8 nCPM)
- JCAD: (cell type enhanced, 56.6 nCPM)
- KALRN: (cell type enhanced, 1324.3 nCPM)
- KANK3: (group enriched, 245.2 nCPM)
- KCNN3: (cell type enhanced, 114.3 nCPM)
- KCTD12: (cell type enhanced, 207.1 nCPM)
- KCTD17: (cell type enhanced, 31.8 nCPM)
- KDR: (group enriched, 240.8 nCPM)
- KIF17: (cell type enhanced, 17.8 nCPM)
- KIF26A: (cell type enhanced, 13.8 nCPM)
- KLF2: (cell type enhanced, 534.2 nCPM)
- KLHL14 (kelch like family member 14): (cell type enhanced, 35.7 nCPM)
- KLHL4: (cell type enhanced, 234.8 nCPM)
- LAMA4: (cell type enhanced, 375.2 nCPM)
- LAMB2: (cell type enhanced, 114.2 nCPM)
- LAYN: (cell type enhanced, 131.5 nCPM)
- LDB2: (cell type enhanced, 1916.8 nCPM)
- LIMS2: (cell type enhanced, 60.4 nCPM)
- LMO2: (cell type enhanced, 262.4 nCPM)
- LOX: (cell type enhanced, 95.6 nCPM)
- LRCH2: (cell type enhanced, 63.9 nCPM)
- LRRC1: (cell type enhanced, 246.2 nCPM)
- LRRC15: (cell type enhanced, 11.0 nCPM)
- LRRC32: (cell type enhanced, 27.0 nCPM)
- LRRN4CL: (cell type enhanced, 19.8 nCPM)
- LTC4S: (cell type enhanced, 50.6 nCPM)
- LYVE1: (cell type enhanced, 566.5 nCPM)
- MAF: (cell type enhanced, 374.8 nCPM)
- MAP4K2: (cell type enhanced, 74.5 nCPM)
- MAPK7: (cell type enhanced, 26.0 nCPM)
- MDFIC: (cell type enhanced, 287.4 nCPM)
- MEDAG: (cell type enhanced, 54.8 nCPM)
- MEGF6: (cell type enhanced, 42.8 nCPM)
- MFAP2: (cell type enhanced, 3.1 nCPM)
- MFNG: (cell type enhanced, 46.7 nCPM)
- MID2: (cell type enhanced, 67.5 nCPM)
- MMRN1: (cell type enriched, 2482.9 nCPM)
- MMRN2: (cell type enhanced, 51.6 nCPM)
- MPP7: (cell type enhanced, 424.1 nCPM)
- MRC1: (cell type enhanced, 407.6 nCPM)
- MSRB3: (cell type enhanced, 261.5 nCPM)
- MYCT1: (group enriched, 141.3 nCPM)
- NFATC1: (cell type enhanced, 173.9 nCPM)
- NHERF2 (NHERF family PDZ scaffold protein 2): (cell type enhanced, 301.0 nCPM)
- NKX2-3: (cell type enhanced, 3.6 nCPM)
- NNMT: (cell type enhanced, 435.4 nCPM)
- NOD1: (cell type enhanced, 88.7 nCPM)
- NOS3: (group enriched, 27.7 nCPM)
- NOTCH1: (cell type enhanced, 92.8 nCPM)
- NOVA2: (cell type enhanced, 54.0 nCPM)
- NPR1: (cell type enhanced, 28.3 nCPM)
- NR2F1: (cell type enhanced, 350.1 nCPM)
- NR2F2: (cell type enhanced, 527.8 nCPM)
- NR5A1: (cell type enhanced, 15.1 nCPM)
- NRN1: (cell type enhanced, 105.1 nCPM)
- NRP2: (cell type enhanced, 427.9 nCPM)
- NT5E (5'-nucleotidase ecto): (cell type enhanced, 78.6 nCPM)
- NTAN1: (cell type enhanced, 48.1 nCPM)
- NXN: (cell type enhanced, 350.6 nCPM)
- OAF: (cell type enhanced, 154.5 nCPM)
- OIT3: (cell type enhanced, 5.6 nCPM)
- OLFM1: (cell type enhanced, 46.8 nCPM)
- OLFML1: (cell type enhanced, 15.6 nCPM)
- OLFML2A: (cell type enhanced, 52.9 nCPM)
- OR4D10: (cell type enhanced, 1.1 nCPM)
- OTC: (cell type enhanced, 28.5 nCPM)
- OXGR1: (cell type enhanced, 6.7 nCPM)
- PALD1: (cell type enhanced, 176.8 nCPM)
- PALM: (cell type enhanced, 108.0 nCPM)
- PALM2AKAP2 (PALM2 and AKAP2 fusion): (cell type enhanced, 404.0 nCPM)
- PARD6G: (cell type enhanced, 258.7 nCPM)
- PCDH12: (cell type enhanced, 40.2 nCPM)
- PCDH17: (cell type enhanced, 167.9 nCPM)
- PCSK6: (cell type enhanced, 254.7 nCPM)
- PDE1A: (cell type enhanced, 466.0 nCPM)
- PDE2A: (cell type enhanced, 120.1 nCPM)
- PDPN: (cell type enhanced, 175.0 nCPM)
- PEAK1: (cell type enhanced, 625.1 nCPM)
- PECAM1: (cell type enhanced, 440.1 nCPM)
- PGM5 (phosphoglucomutase 5): (cell type enhanced, 532.9 nCPM)
- PIEZO1 (piezo type mechanosensitive ion channel component 1 (Er blood group)): (cell type enhanced, 134.1 nCPM)
- PIEZO2: (cell type enhanced, 343.5 nCPM)
- PKHD1L1: (group enriched, 1442.4 nCPM)
- PKN3 (protein kinase N3): (cell type enhanced, 37.5 nCPM)
- PLA1A: (cell type enhanced, 24.5 nCPM)
- PLAC9: (cell type enhanced, 186.8 nCPM)
- PLAT: (cell type enhanced, 177.3 nCPM)
- PLEKHG1: (cell type enhanced, 541.3 nCPM)
- PLSCR4: (cell type enhanced, 462.1 nCPM)
- PLXND1: (cell type enhanced, 93.2 nCPM)
- PPFIBP1: (cell type enhanced, 1720.5 nCPM)
- PPM1F: (cell type enhanced, 77.4 nCPM)
- PPP1R16B: (cell type enhanced, 166.8 nCPM)
- PRKCH: (cell type enhanced, 394.8 nCPM)
- PROCR: (cell type enhanced, 199.7 nCPM)
- PROX1: (cell type enhanced, 611.7 nCPM)
- PRR5L: (cell type enhanced, 80.2 nCPM)
- PTPRB: (group enriched, 281.5 nCPM)
- PTPRE: (cell type enhanced, 746.2 nCPM)
- PTX3 (pentraxin 3): (cell type enhanced, 74.7 nCPM)
- RAB3IL1: (cell type enhanced, 28.4 nCPM)
- RADIL: (cell type enhanced, 63.8 nCPM)
- RALGAPA2: (cell type enhanced, 997.3 nCPM)
- RAMP2: (group enriched, 443.5 nCPM)
- RAMP3: (cell type enhanced, 184.9 nCPM)
- RAPGEF5 (Rap guanine nucleotide exchange factor 5): (cell type enhanced, 419.2 nCPM)
- RASGRP3: (cell type enhanced, 292.6 nCPM)
- RASIP1: (cell type enhanced, 114.7 nCPM)
- RASSF9: (cell type enhanced, 106.2 nCPM)
- RELN: (cell type enhanced, 632.5 nCPM)
- RGS16: (cell type enhanced, 217.4 nCPM)
- RHOJ: (cell type enhanced, 642.8 nCPM)
- ROBO3: (cell type enhanced, 33.6 nCPM)
- ROBO4: (group enriched, 131.5 nCPM)
- RPGR: (cell type enhanced, 242.9 nCPM)
- S1PR1 (sphingosine-1-phosphate receptor 1): (cell type enhanced, 102.1 nCPM)
- SASH1 (SAM and SH3 domain containing 1): (cell type enhanced, 697.6 nCPM)
- SCN3B: (cell type enhanced, 175.2 nCPM)
- SELENON: (cell type enhanced, 14.8 nCPM)
- SEMA3A: (cell type enhanced, 768.1 nCPM)
- SEMA3D (semaphorin 3D): (cell type enhanced, 476.8 nCPM)
- SEMA6A: (cell type enhanced, 408.6 nCPM)
- SH2D3C: (cell type enhanced, 135.8 nCPM)
- SHANK3: (cell type enhanced, 25.1 nCPM)
- SHC1: (cell type enhanced, 20.2 nCPM)
- SHC2: (cell type enhanced, 55.2 nCPM)
- SHE: (cell type enhanced, 94.6 nCPM)
- SLC24A1 (solute carrier family 24 member 1): (cell type enhanced, 76.9 nCPM)
- SLC35F6: (cell type enhanced, 1.1 nCPM)
- SLC43A3: (cell type enhanced, 4.7 nCPM)
- SLC5A4: (cell type enhanced, 12.1 nCPM)
- SMAD1: (cell type enhanced, 528.7 nCPM)
- SMAD9: (cell type enhanced, 91.1 nCPM)
- SNCAIP (synuclein alpha interacting protein): (cell type enhanced, 217.4 nCPM)
- SNCG (synuclein gamma): (cell type enhanced, 440.0 nCPM)
- SNTG2: (cell type enhanced, 386.9 nCPM)
- SOCS2: (cell type enhanced, 99.9 nCPM)
- SOX18: (group enriched, 120.4 nCPM)
- SPHK1: (cell type enhanced, 63.8 nCPM)
- SPTBN1: (cell type enhanced, 919.1 nCPM)
- SRPX: (cell type enhanced, 89.6 nCPM)
- SSH1: (cell type enhanced, 291.5 nCPM)
- ST6GALNAC3: (cell type enhanced, 1236.0 nCPM)
- STAB1: (cell type enhanced, 73.7 nCPM)
- STAB2: (cell type enriched, 229.0 nCPM)
- STARD8: (cell type enhanced, 34.0 nCPM)
- STARD9: (cell type enhanced, 135.8 nCPM)
- STC1 (stanniocalcin 1): (cell type enhanced, 103.0 nCPM)
- STK32B: (cell type enhanced, 271.8 nCPM)
- STON2: (cell type enhanced, 306.1 nCPM)
- STOX2: (cell type enhanced, 839.2 nCPM)
- SULT1C4: (cell type enhanced, 31.5 nCPM)
- SYT15: (cell type enhanced, 2.9 nCPM)
- TAL1: (cell type enhanced, 53.5 nCPM)
- TAMALIN: (cell type enhanced, 64.0 nCPM)
- TBX1: (group enriched, 347.8 nCPM)
- TCF15: (cell type enhanced, 3.9 nCPM)
- TCHH: (cell type enhanced, 11.8 nCPM)
- TEAD2: (cell type enhanced, 48.4 nCPM)
- TEK (TEK receptor tyrosine kinase): (group enriched, 124.0 nCPM)
- TFPI: (cell type enhanced, 2526.5 nCPM)
- TGFBR2: (cell type enhanced, 890.2 nCPM)
- TGM2: (cell type enhanced, 298.5 nCPM)
- THBD: (cell type enhanced, 246.0 nCPM)
- THSD1: (cell type enhanced, 74.7 nCPM)
- TIE1: (group enriched, 206.8 nCPM)
- TIMP3: (cell type enhanced, 1941.7 nCPM)
- TIPE3: (cell type enhanced, 62.6 nCPM)
- TLL1: (cell type enhanced, 487.5 nCPM)
- TM4SF18: (cell type enhanced, 186.9 nCPM)
- TMEM100 (transmembrane protein 100): (cell type enhanced, 60.5 nCPM)
- TMEM204: (cell type enhanced, 82.4 nCPM)
- TMEM255B: (cell type enhanced, 110.3 nCPM)
- TMEM273: (cell type enhanced, 24.7 nCPM)
- TMEM44: (cell type enhanced, 52.2 nCPM)
- TMTC1: (cell type enhanced, 462.1 nCPM)
- TNFRSF10D (TNF receptor superfamily member 10d): (cell type enhanced, 144.5 nCPM)
- TNFRSF11A: (cell type enhanced, 63.5 nCPM)
- TNFRSF4: (cell type enhanced, 23.6 nCPM)
- TNXB: (cell type enhanced, 19.0 nCPM)
- TSPAN11: (cell type enhanced, 32.2 nCPM)
- TSPAN18: (cell type enhanced, 118.2 nCPM)
- TSPAN4 (tetraspanin 4): (cell type enhanced, 147.9 nCPM)
- TSPAN5: (cell type enhanced, 621.1 nCPM)
- TSPEAR: (cell type enhanced, 53.7 nCPM)
- UNC5B: (cell type enhanced, 72.8 nCPM)
- VAMP5: (cell type enhanced, 182.9 nCPM)
- VAV3: (cell type enhanced, 527.1 nCPM)
- VIM: (cell type enhanced, 4529.6 nCPM)
- VIP: (cell type enhanced, 3.5 nCPM)
- VWF: (group enriched, 414.1 nCPM)
- WFS1: (cell type enhanced, 117.4 nCPM)
- WWTR1: (cell type enhanced, 576.6 nCPM)
- YES1: (cell type enhanced, 307.0 nCPM)
- ZBTB46: (cell type enhanced, 121.5 nCPM)
- ZDHHC14: (cell type enhanced, 472.8 nCPM)
- ZFPM2: (cell type enhanced, 877.0 nCPM)
- ZNF467: (cell type enhanced, 51.6 nCPM)
- ZNF521: (cell type enhanced, 562.9 nCPM)
- ZNF792 (zinc finger protein 792): (cell type enhanced, 6.7 nCPM)
- ZNF831: (cell type enhanced, 46.3 nCPM)
- ZSCAN4: (cell type enhanced, 2.8 nCPM)
